Organism: Homo sapiens
Source: Harmonizome dataset Rummagene Transcription Factor Associations 2026
Set type: transcription factor
Association: gene-transcription factor associations from automated text-mining of biomedical literature
Measurement: association by text-mining

Genes (42):
ABI1, ACAP2, ATP6V0C, C1orf21, CDK17, CDS2, CEBPA, CHD1, CHIT1, DHX32, DUSP14, EDIL3, FAM90A1, G3BP2, GTF2B, GTF2IRD1, HGSNAT, LRAT, MED24, MICAL1, MMP16, MRC1, MXD3, MYH10, NCR2,
NFYC, NMUR1, PAPPA2, PSMA1, RAD9A, RAI1, SERTAD2, SIK2, SLC11A1, SLC17A4, SNU13, SPTB, SSH3, TIPRL, TMPO, TRAM2, VCP

Gene set: PMC11732233-mmc1.pdf-193-PLSCR1_PLSCR1
Study: PMC11732233
